Pfeiffer syndrome
Danio rerio, Alliance of Genome Resources disease annotations

An acrocephalosyndactylia that has material basis in mutations in the FGFR1 and FGFR2 gene which results in premature fusion located in skull.

Identifier: DOID:14705
Synonyms: acrocephalosyndactylia type V; acrocephalosyndactyly, type 5; acrocephalosyndactyly, type V; ACS5; ACS V; Noack syndrome
Parent terms: is a autosomal dominant disease; is a acrocephalosyndactylia
Evidence codes: IEA electronic annotation

Associated genes (3):
- fgfr1a (fibroblast growth factor receptor 1a): implicated via orthology, IEA based on FGFR1 (Hsa), Fgfr1 (Mmu)
- fgfr1b (fibroblast growth factor receptor 1b): implicated via orthology, IEA based on FGFR1 (Hsa), Fgfr1 (Mmu)
- fgfr2 (fibroblast growth factor receptor 2): implicated via orthology, IEA based on FGFR2 (Hsa), Fgfr2 (Mmu)
